Organism: Danio rerio
Source: FishEnrichr library GO Biological Process 2018
Set type: genes annotated to a Gene Ontology biological process

Genes (43):
alas2, arrb1, ascl1a, ccn2a, celf1, chaf1b, col2a1a, col2a1b, dla, egfl6, epas1b, ephb3b, eya4, gata4, gja1b, gpc4, has2, her5, hhex, hjv, irx1a, lama1, lama4, lamc1, lfng,
mib1, mixl1, mxtx1, nes, pals1a, plod2, prkci, ptger2a, ptgs2a, raraa, rarab, rpl10, runx1, s1pr2, slc40a1, socs1a, tll1, yap1

Gene set: rdh1
